Organism: Caenorhabditis elegans
Source: GTRD 18.06
Method: at least one ChIP-seq meta-cluster of the factor in the promoter, -1000 to +100 bp from the transcription start site

Bound genes (14):
F44E5.4 T03F7.14 K11H12.13 K11H12.8 rpl-3 R12E2.18 rpl-15 K11H12.12 ZK994.t2 F44E5.5 T03F7.8 ZK994.7 egg-5 sls-2.4

Factor: ztf-22 (C2H2-type domain-containing protein)
